Gene set: decreased prostaglandin level
Species: Mus musculus (genes given as human orthologs)
Database: Harmonizome dataset MPO Gene-Phenotype Associations
Description: reduction in the amount in the body of any of a class of mediators with effects of vasodilation, vasoconstriction, and smooth muscle stimulation (Mammalian Phenotype Ontology, MP_0009815)
Link: http://www.informatics.jax.org/searches/Phat.cgi?id=MP:0009815
Set type: phenotype
Association: gene-phenotype associations from phenotyping studies of knockout mice
Measurement: association by various assays depending on phenotype

Genes (13):
ABCC4, FADS1, FADS2, LEPR, LPAR3, NOS3, PTGDR2, PTGES, PTGES3, PTGIR, PTGIS, PTGS1, PTGS2
